# DLGAP4

Organism: Homo sapiens
Source: miEAA, miRTarBase mature

microRNAs (12):
hsa-miR-4768-3p, hsa-miR-6721-5p, hsa-miR-4722-5p, hsa-miR-1228-5p, hsa-miR-3909, hsa-miR-4306, hsa-miR-486-3p, hsa-miR-6770-5p, hsa-miR-26b-5p, hsa-miR-185-5p, hsa-miR-377-5p, hsa-miR-4644
